# GO0006275 regulation of dna replication

Organism: Mus musculus
Source: miEAA, miRWalk GO mature

microRNAs (6):
mmu-miR-17-5p, mmu-miR-206-3p, mmu-miR-301b-3p, mmu-miR-449a-5p, mmu-miR-483-3p, mmu-miR-7b-5p
